Organism: Rattus norvegicus
Source: Rat Genome Database disease ontology annotations
Evidence codes: ISO sequence orthology

Genes annotated directly (1):
- Nkx2-1 (NK2 homeobox 1): ISO PMID:11971878; ISO PMID:18788921; ISO PMID:22825795

Disease: Benign Familial Chorea
Identifier: DOID:9003905
Parent terms: is a choreatic disease
